microRNA set: RPAP2
Species: Homo sapiens
Database: miEAA, miRTarBase mature

microRNAs (40):
hsa-miR-1206, hsa-miR-1236-3p, hsa-miR-1285-5p, hsa-miR-1827, hsa-miR-183-5p, hsa-miR-192-5p, hsa-miR-19a-3p, hsa-miR-19b-3p, hsa-miR-215-5p, hsa-miR-3122, hsa-miR-3162-3p, hsa-miR-342-3p, hsa-miR-3655, hsa-miR-377-3p, hsa-miR-382-5p, hsa-miR-3913-5p, hsa-miR-4436b-5p, hsa-miR-450a-1-3p, hsa-miR-4639-3p, hsa-miR-4738-3p, hsa-miR-4738-5p, hsa-miR-4753-3p, hsa-miR-4789-3p, hsa-miR-515-5p, hsa-miR-519e-5p,
hsa-miR-548az-5p, hsa-miR-548n, hsa-miR-548t-5p, hsa-miR-5586-3p, hsa-miR-6089, hsa-miR-629-3p, hsa-miR-6509-3p, hsa-miR-6513-5p, hsa-miR-6515-3p, hsa-miR-6809-3p, hsa-miR-6853-3p, hsa-miR-7106-3p, hsa-miR-7977, hsa-miR-8485, hsa-miR-942-5p
